nucleotide-excision repair
Homo sapiens, Harmonizome dataset GO Biological Process Annotations 2023

A DNA repair process in which a small region of the strand surrounding the damage is removed from the DNA helix as an oligonucleotide. The small gap left in the DNA helix is filled in by the sequential action of DNA polymerase and DNA ligase. Nucleotide excision repair recognizes a wide range of substrates, including damage caused by UV irradiation (pyrimidine dimers and 6-4 photoproducts) and chemicals (intrastrand cross-links and bulky adducts). (Gene Ontology, GO_0006289)

Link: http://amigo.geneontology.org/amigo/term/GO_0006289
Set type: biological process
Association: gene-biological process associations from curated gene annotations
Measurement: association by literature curation

Genes (57):
- ATXN3 (ataxin 3)
- BRCA2 (BRCA2 DNA repair associated)
- CETN1 (centrin 1)
- CETN2 (centrin 2)
- COMMD1 (copper metabolism domain containing 1)
- DDB1 (damage specific DNA binding protein 1)
- DDB2 (damage specific DNA binding protein 2)
- ERCC1 (ERCC excision repair 1, endonuclease non-catalytic subunit)
- ERCC2 (ERCC excision repair 2, TFIIH core complex helicase subunit)
- ERCC3 (ERCC excision repair 3, TFIIH core complex helicase subunit)
- ERCC4 (ERCC excision repair 4, endonuclease catalytic subunit)
- ERCC5 (ERCC excision repair 5, endonuclease)
- ERCC6 (ERCC excision repair 6, chromatin remodeling factor)
- ERCC8 (ERCC excision repair 8, CSA ubiquitin ligase complex subunit)
- FANCC (FA complementation group C)
- FSCN1 (fascin actin-bundling protein 1)
- GTF2H2 (general transcription factor IIH subunit 2)
- GTF2H2C (GTF2H2 family member C)
- GTF2H3 (general transcription factor IIH subunit 3)
- GTF2H4 (general transcription factor IIH subunit 4)
- GTF2H5 (general transcription factor IIH subunit 5)
- HUS1 (HUS1 checkpoint clamp component)
- HUS1B (HUS1 checkpoint clamp component B)
- KAT5 (lysine acetyltransferase 5)
- LIG4 (DNA ligase 4)
- MMS19 (MMS19 cytosolic iron-sulfur assembly component)
- MRPL36 (mitochondrial ribosomal protein L36)
- NTHL1 (nth like DNA glycosylase 1)
- OGG1 (8-oxoguanine DNA glycosylase)
- PNKP (polynucleotide kinase 3'-phosphatase)
- POLA1 (DNA polymerase alpha 1, catalytic subunit)
- POLB (DNA polymerase beta)
- POLD1 (DNA polymerase delta 1, catalytic subunit)
- POLD3 (DNA polymerase delta 3, accessory subunit)
- POLE (DNA polymerase epsilon, catalytic subunit)
- POLL (DNA polymerase lambda)
- POLR2I (RNA polymerase II subunit I)
- RAD23A (RAD23 nucleotide excision repair protein A)
- RAD23B (RAD23 nucleotide excision repair protein B)
- RNF111 (ring finger protein 111)
- RPA1 (replication protein A1)
- RPA2 (replication protein A2)
- RPA3 (replication protein A3)
- RPA4 (replication protein A4)
- SIRT1 (sirtuin 1)
- SLC30A9 (solute carrier family 30 member 9)
- SLX4 (SLX4 structure-specific endonuclease subunit)
- STON1 (stonin 1)
- TENT4A (terminal nucleotidyltransferase 4A)
- TP53 (tumor protein p53)
- USP44 (ubiquitin specific peptidase 44)
- USP45 (ubiquitin specific peptidase 45)
- USP7 (ubiquitin specific peptidase 7)
- UVSSA (UV stimulated scaffold protein A)
- XAB2 (XPA binding protein 2)
- XPA (XPA, DNA damage recognition and repair factor)
- XPC (XPC complex subunit, DNA damage recognition and repair factor)
